GO0010890 positive regulation of sequestering of triglyceride
Homo sapiens, miEAA, miRWalk GO mature

microRNAs (6):
- hsa-let-7b-5p
- hsa-miR-138-5p
- hsa-miR-148b-3p
- hsa-miR-155-5p
- hsa-miR-29a-3p
- hsa-miR-373-3p
